Organism: Homo sapiens
Source: miEAA, miRTarBase mature

microRNAs (1):
hsa-miR-3677-5p

microRNA set: CCDC153
